Transcription factor: ZNF75A (zinc finger protein 75A)
Species: Homo sapiens
Database: ChEA3 tissue library, retina
Content: genes co-expressed with the factor in samples of this tissue

Co-expressed genes (300):
PSMC1P10, RPL36AP48, RP11-534I8.1, TUBA4B, ADCY9, RP11-829H16.2, LSM3P3, RPS15AP5, NOP56P1, CTD-2620I22.2, RPS3AP33, SIAE, RAB1C, ATP5MC2P4, RPA3, OR7E16P, RP11-118H4.1, RPS15AP11, PCNAP3, RPSAP1, RP11-302F12.2, RPL21P33, RP11-14K2.1, RPSAP11, SRP72P1,
RPL31P61, PPIAP21, RPL7P37, RPL27AP5, MYL6P2, RP1-159M24.1, RP11-274E7.2, CHCHD3P3, AC006445.7, RP1-140K8.2, KRT8P2, CTA-85E5.6, RP11-615I16.1, TUBBP6, NME2P1, ACTG1P12, RPL12P26, RP11-16L9.1, RP11-262D11.2, RP4-604A21.1, RPL21P2, RPS7P11, RP11-26H16.1, RPSAP39, HSPD1P8,
NPM1P18, AC025750.5, KRT8P43, RP1-182O16.1, RPSAP49, KRT18P21, RPSAP17, RP3-393E18.1, KRT8P11, RPS7P5, RP11-12N13.1, RP11-69M1.4, ATP5PBP3, CTC-550B14.1, HSPD1P7, KRT18P39, AC005522.6, TPI1P3, RPS10P14, RPL7P56, RP11-79P5.10, RPSAP47, RP11-165H4.2, RPL22L1, BTF3P4,
RP11-1029M24.1, HMGB1P1, CTD-2158P22.1, PPIAP30, AC009120.8, RP1-228H13.2, CACYBPP2, HSPA8P5, RP11-214N16.2, RP11-333A23.2, RPL6P29, RPS26P15, RPL4P1, RPL18AP16, RPL37P2, RP11-731J8.1, SMARCE1P4, RP11-212P7.1, AC017079.4, KRT8P38, NPM1P5, KRT18P32, RPS26P28, RP11-546B8.5, SEC11B,
RP11-296P7.4, NAP1L4P3, RP11-193E15.4, RPL9P32, AC010677.5, RPL21P71, RPSAP69, RPSAP74, KRT8P17, CDC42P3, AC073264.10, RPS19P1, RP11-405A12.1, RPL21P7, RP11-254A17.1, AP000357.4, KRT18P44, KRT18P38, HINT3, RPL12P2, AC104297.1, RPL5P22, RPSAP8, RPL5P17, RP11-342F17.2,
RPL10P5, RPL7P47, AC017083.2, PA2G4P2, RP11-421N8.1, KRT18P14, RPSAP75, RP11-440K22.1, RBBP4P3, RP11-510I6.2, RP11-244J10.1, RPSAP45, CDK7P1, RPL21P75, RPL23AP52, HSP90AA4P, ARPC3P2, RP11-435F17.1, RPL21P8, SETP21, AC005480.1, KRT8P41, RPL12P35, KRT8P25, RPS10P2,
FTH1P21, RPL7AP38, RP11-232L2.1, RP11-118D22.3, RP11-69M1.3, UBE2SP1, EIF4A1P9, SNRPCP2, RPL37AP1, PABPC3, RPSA2, AC007568.1, KRABD5P1, BTF3P11, YWHAZP7, KRT18P11, KRT8P20, HSP90B3P, RP11-832N8.1, RP11-630I5.1, CTC-484M2.1, SUMO2P7, RBBP4P4, RPL23AP78, RPSAP46,
HMGN2P4, NPM1P12, RPL23AP95, TUBAP2, KRT18P1, PPP1R14BP2, RPL5P15, HSPA8P8, STIP1P3, RP11-477G18.1, AC002519.6, RPL19P21, RPL7P46, SDCBPP2, RP11-7D5.2, KRT18P23, AC006386.1, AC012005.1, RPS8P10, PPIAP6, RP11-106M7.4, RP11-941H19.2, EEF1A1P10, EEF1A1P28, AC016739.2,
RP1-228H13.1, RPL7P19, RP11-475C16.1, ATP5MGP3, RPS3AP43, RPSAP29, AC009413.2, KRT8P24, RPL7P6, PHB1P20, RP11-203F10.6, ELOBP2, RPL12P38, KRT8P35, TPT1P11, RPL13AP6, RP11-771F20.1, RP11-389O22.5, RPS2P24, TCP1P1, RPSAP12, MYL12AP1, RPL5P35, PHB1P18, RPS4XP8,
RPL29P12, EEF1A1P5, RPL7AP8, MRPL3P1, RPL7P32, RP11-306I1.1, RPL5P12, RP11-297L17.6, RP11-192C21.1, RP11-983G14.3, EEF1A1P8, KRT8P45, RP11-9D8.1, AC093107.7, PCNAP4, NPM1P48, HNRNPA1P63, RP1-40G4P.1, RPS5P3, RP11-492M23.2, RP11-745A24.2, RP11-382N13.3, RP11-488L18.1, HNRNPCP2, HSPA8P9,
RP11-159H3.1, PSME2P2, RP11-447H19.1, RP11-215A21.2, RP11-344L21.1, KRT8P32, PPIAL4C, VDAC1P5, BZW1P1, FABP5P10, RP11-564A8.4, EEF1A1P9, RPSAP53, RPSAP61, MTCO1P53, NPM1P35, AP000281.1, RP11-25H11.1, RP11-73B8.2, RPS10P5, HMGB1P24, RP11-824M15.3, UBE2NL, NPM1P42, KRT18P18,
RPSAP43, RPSAP76, KRT8P49, RPS2P35, RHEBP2, XRCC6P1, DNAJA1P3, SLC25A5P2, RP11-553N16.1, RPS3AP47, AC073610.5, RPS3AP4, RP11-278L15.7, RPL36A-HNRNPH2, HNRNPCP4, NPM1P34, RPSAP54, RP11-383G10.3, RPL21P42, KRT18P13, RPL12P4, RPL15P18, RP11-190G13.4, RPL4P3, RPL17P26
